Organism: Escherichia coli K-12
Source: Gene Ontology annotations
Aspect: molecular function
Evidence codes: IDA direct assay; IEA electronic annotation

Genes annotated directly (1):
- arnA: enables, IDA PMID:15807526; IEA

GO term: UDP-4-amino-4-deoxy-L-arabinose formyltransferase activity
Catalysis of the reaction: 10-formyltetrahydrofolate + UDP-4-amino-4-deoxy-beta-L-arabinopyranose = 5,6,7,8-tetrahydrofolate + UDP-4-deoxy-4-formamido-beta-L-arabinopyranose.
Identifier: GO:0099619
Synonyms: 10-formyltetrahydrofolate:UDP-4-amino-4-deoxy-beta-L-arabinose N-formyltransferase activity; ArnAFT activity; UDP-L-Ara4N formyltransferase activity
Parent terms: is a hydroxymethyl-, formyl- and related transferase activity
